Organism: Homo sapiens
Source: miEAA, miRTarBase mature

microRNAs (14):
- hsa-miR-1226-3p
- hsa-miR-361-5p
- hsa-miR-3201
- hsa-miR-484
- hsa-miR-144-5p
- hsa-miR-101-5p
- hsa-miR-2115-3p
- hsa-miR-3679-3p
- hsa-miR-92a-3p
- hsa-miR-30c-5p
- hsa-miR-186-5p
- hsa-miR-4791
- hsa-miR-374a-3p
- hsa-miR-141-5p

microRNA set: BLMH
